Organism: Homo sapiens
Source: Harmonizome dataset TargetScan Predicted Nonconserved microRNA Targets
Set type: microRNA
Association: target gene-microRNA associations predicted using nonconserved miRNA seed sequences
Measurement: association by computational motif search

Genes (834):
FAM167A, RO60, TNFSF10, ATP10B, PDE3B, IGF2BP3, CCT6B, POLR3GL, PPIC, CFDP1, XCL2, XCL1, PGBD1, RAB27B, ADAMTS2, DCK, SQOR, N4BP2, NUP54, KRT28, TIAM2, ERLIN2, LRRIQ4, THAP1, APOL4,
ALMS1, CCDC179, PPEF2, PYHIN1, PRKACB, UTP3, AQP3, LYZL1, ZNF80, MAIP1, XPOT, ZFC3H1, ZFP91, CDC14A, ANGPTL5, OPN1SW, LYZL2, PTGR2, SCML1, RNF212, PCDHB10, IKBIP, BRIX1, FBXO25, ABITRAM,
EPB41L5, FAIM, CCP110, TRNAU1AP, AK3, ZNF649, STOML3, GPR171, ZMYM2, METAP2, DIRC1, TEX12, SNX16, HERC1, STAP1, CENPQ, CPS1, CENPE, STRN, ST8SIA4, PFKFB4, LAMTOR3, HOXD13, TEX36, RAPGEF4,
ZKSCAN7, FBXO33, GGPS1, IGFBP7, ZC3H14, ZNF708, DSCC1, STAT1, ZNF326, DUS4L, ZNF322P1, PDAP1, ZNF112, PCDH10, RFC3, CHSY3, LPCAT2, MSTN, AUTS2, SACS, TM6SF1, ZBED8L, PPP2R5C, SUPT3H, SAV1,
SVOPL, CILP, PNO1, QRFPR, ELP4, FAM221A, TVP23C, C4orf33, UNC45B, HECTD2, ZRANB3, NUP205, SYCP2, TUSC1, YLPM1, SMARCAD1, HNF4G, PHYKPL, PIGX, SMIM15, PARP12, ZNF257, HSF2BP, RSU1, PBK,
SLC6A4, HEY1, DPYS, CYP4Z1, ADAMDEC1, ERICH3, MCIDAS, POP1, SMARCE1, BOLL, ALDH1L2, HPSE, STRIP2, RAG1, DISC1, ZNF107, MMUT, IL5, TFCP2, SYT10, MDM4, NFKBIA, TBC1D8B, ABCB11, TSNAX,
INTS6, PGAM1, BMP3, RSKR, CACNB4, ECHDC1, C5orf47, CDK1, ZBED8, SLC71A2, RFPL2, C9orf72, PAPOLG, CCDC93, HMGB2, HS2ST1, UBE2A, CXCL3, KNSTRN, LONRF1, SPATA9, IRAK1BP1, ZNF493, SKIL, PRDM5,
SLCO1A2, ABCB1, ADSS2, ATRX, AKAP11, ZWINT, BAG2, KDM3B, MBIP, SRSF10, PSPC1, SEC22B, SF3A1, MARCKS, SPATA13, ABI3BP, USP44, MRPL42, HSD17B6, ITCH, SLC30A7, KAT6B, ZMYND11, PLEKHS1, ZIM3,
SCN7A, PABPC5, PIWIL1, B3GALNT1, ZBED11, SASS6, CCDC126, ANXA4, PLAG1, C1QTNF7, SNRNP27, USP6NL, OMA1, MBNL2, ADAM28, DNAH8, PURG, ZBTB1, SPP1, FERMT3, TPM1, DUT, SEMA3C, WDR44, RGS1,
PRPF39, MAP3K20, CCNB1, SH3BGRL, DHRS7, FGG, DCDC2, SDC2, S100A7A, CASP7, BRWD1, MZT1, PGAM4, BCL2A1, AARSD1, QKI, PSMC2, CENPK, DCUN1D5, CFAP210, PEX13, MOSPD2, ZNF501, UEVLD, CALCRL,
RND3, PDLIM5, COMMD2, CCDC137, TFDP3, MEX3D, CSNK1A1L, RGPD4, PLEKHM3, DCTN6, PEX3, BPTF, LRP8, HLA-G, MRPL19, TPMT, ZNF71, TLL1, FOXF1, ZSCAN23, FAM114A2, RGPD5, RIDA, NDST4, LRRC34,
SLC19A2, CYRIB, FCRL2, DKC1, HSPA14, HNRNPA2B1, RFPL3, ZSCAN31, LHX9, MCOLN2, OSTC, ZNF23, STAU2, ACTB, FAAH2, CNTD1, CHIC2, NAA35, MSX2, STXBP4, PCDHB15, RAB3GAP2, FAT4, ME2, ABCG2,
PLAGL2, ZNF567, GPR183, CLVS1, FAM24B, MTA1, CKAP4, CAMSAP1, SLC35D1, ZNF680, CNTN5, MS4A12, FAM161A, CACNA1G, RGPD6, SNRPF, LRIT3, TTPA, RGPD8, LCMT2, CSNK2A1, TNFAIP6, EPCAM, ANKRD20A3P, RHPN2,
CLIC2, TRIM54, CTNNB1, NUGGC, AAGAB, CAMK4, DNAJC21, NKAIN3, GPSM2, OGN, CD28, DEK, ABCC4, ZNF229, FAM20A, ZNF800, SCCPDH, HLTF, PREPL, PECR, SYNM, ZCRB1, RBMX, HDAC6, C15orf61,
SLC22A15, SCARF1, DNAJB4, EXPH5, PCDH15, ORC5, SLC22A10, PRKAR1A, NANOG, MTFR1, FBXO28, ADSS1, TPD52L3, LACC1, CFL2, IFNA21, SANBR, CHD1, BBS7, LNX1, ZNF492, MCM6, KRT24, NCBP1, IL22RA2,
CXCL11, SOX14, SUB1, QRSL1, GFM1, ABCC5, DNAAF4, SGTB, FRG2, FMN2, HDIP1, PGR, ELAPOR2, RIMOC1, IRF8, NFE2L2, IQCJ, TSFM, VIM, ZBTB6, U2SURP, MED28, ZCCHC8, SLC44A5, L3HYPDH,
ERBB2, ATF7IP2, POLI, SF3A3, IAPP, TMEM182, BRIP1, ERCC6L, IRX5, PROK2, HNRNPM, PRDX6, G3BP1, AMFR, SMAD6, CEP95, ALG10, STK24, SEC31A, KCNA1, TAT, POTEF, AADAT, PYROXD1, ZFX,
TMEM200A, AVL9, SIMC1, TXNDC15, SEPTIN10, DPY19L4, SLC9B1, FKBP7, BEND4, DCLRE1B, TMOD2, CDCA2, ADGRG7, CYSLTR2, DDHD2, OSGIN2, CIMAP1A, TWSG1, PARPBP, SLC35A1, SYNPO2, MYO6, UGT8, SNW1, AP3B1,
SEC23A, RBM44, TMEM69, FBXL3, LAMP3, ADORA2B, KREMEN1, NOL8, TBC1D32, GULP1, FRG2C, DNAH10, LRRC58, GSDMA, AHCTF1, CHN1, MALL, CRBN, AIDA, IFT56, BRD7, SREK1, JUND, PELI1, CIMIP6,
PLEKHA3, CNN3, ZNF805, CLEC2B, RCN2, UQCC5, ZSWIM7, SPATA6L, ITGB5, KRT10-AS1, POLR1D, ARL13B, PTPRG, SMURF2, CCDC14, COPS2, SERTAD4, FAM135A, FOXJ3, TRUB1, GORASP2, CTBS, TP53INP1, ZDHHC13, RNF128,
IL33, WBP4, TENM4, ARHGEF38, FAM171B, TMEM258, SLC22A3, PDE8B, YPEL2, PRKAA2, DCUN1D2, MYLK4, DYDC2, TMEM67, NMNAT1, CLDN11, ZMYM1, MARCHF7, SKIDA1, CCDC82, ITGAM, ADAM9, ADCYAP1, RAD54B, IL23A,
PEF1, PHOSPHO2-KLHL23, THEMIS, TP53TG3, DEPDC1, DNAH12, CD58, AASS, BBS2, ACYP1, CKS2, MARCKSL1, TP53TG3B, CNRIP1, LURAP1, TMEM213, SLC9A2, DCAF13, ERAP1, C6orf118, PIGA, LCOR, TRPM6, ADGRD1, MEST,
DYNLT5, KLHL23, SPDL1, FDFT1, FRMD6, GTF2H3, SHISA3, WDR17, KCNC2, PPP6R3, SERPINB3, EMP1, MIS12, SNX15, DMC1, THAP9, UGT1A6, UGT1A7, ZNF90, UGT1A10, UGT1A3, PIGH, LCA5, SERTAD2, CIP2A,
RAD17, CNTN3, TMPRSS11A, RSPH4A, CASQ2, LRRC71, LRRC75A, ZNF585A, CBY1, MMP8, ACKR2, FZD6, CRPPA, RUFY2, MAB21L3, KRT15, ACBD3, TTBK2, SIKE1, FSTL5, ACTBL2, PER1, METTL15, KAT2B, BMERB1,
DKK2, HOXD11, RPS6KA5, PSG11, UGT1A1, POT1, NUFIP1, ZNF100, UGT1A9, UGT1A8, APLF, TSLP, PSG5, UGT1A4, PSG6, PSG2, BTNL3, PAWR, PSG9, UGT1A5, CSNK1G1, ARID4A, GCOM1, MTM1, SERINC5,
CLEC2D, RNF146, PKN2, DNAJC25-GNG10, PCDHB11, MTMR10, GNG10, CUL5, POLR2M, DHRS1, MKRN1, SPTLC1, PTBP3, GALNT13, FASTKD3, IMPG1, RUBCNL, DOK6, NREP, TPRG1, VDAC2, PKD2, SLAIN1, VCF2, CLDN16,
DTD2, DPY19L2, SPCS2, CS, MYLIP, PHACTR3, IRF2BP2, ARHGAP18, UFM1, GRTP1, ZXDC, CAGE1, TRIM37, RIMKLB, CRY1, IDI1, PSG3, ZNF92, PTGER3, CLCC1, LUC7L3, TUT7, UBA5, COA5, ZNF430,
LRRC2, FNDC7, RBAK, SLC9C1, IFT70B, SLC39A8, SIX2, ZCCHC18, KLHL15, IL17A, SLC35E2A, SEMA3E, CXCL5, MCM9, ADRA1D, DENND1B, TCL1A, SOCS2, SEC22A, ENPP5, CHUK, CSGALNACT2, ZNF136, ZNF195, ZNRF2,
SERPINE2, CD24, LUZP6, RNF41, CCDC50, CCDC102B, PAXIP1, UBE4A, RLIG1, ABCA8, SOS2, LY75, SLC15A4, LYRM7, GJB7, MTPN, RMI1, RTP1, ATP8B4, FCRLA, MRPL20, VLDLR, RASA1, PTPRE, TNFSF13B,
TNS3, MACIR, MYLK, NUDT12, SLC14A1, INO80C, NUMB, SYCP1, AZI2, GPR65, SEC24B, TYW5, PCGF5, CYP2C8, OCLN, PHC3, ZNF345, MCUR1, NALCN, RRN3, CEP83, CPED1, SLC5A7, SLC25A32, C6orf62,
OSBPL3, RAB9A, EFCAB5, NF1, DBF4, SYNJ2BP, AFDN, SMIM10, OSBP, ZNF627, ZNF527, EXTL2, SUPT20H, ARPP19, TMEM100, IGFBP1, MR1, ATAD2, KCNQ3, PTPN22, FLRT3, DDX60, LRRC7, GPBP1L1, MTCL3,
CSPP1, STK35, KIAA0408, TDRD5, DMRT2, HSPBAP1, ALG10B, VPS54, LIN7C, NUB1, NPNT, NR4A3, OTUD6B, EXD2, WNT5A, RB1CC1, SPIN3, RUBCN, EXOSC7, HIPK1, USP36, SLC38A2, ANKRA2, CCSER1, DCAF8L1,
ACVR2A, SYNC, MTRR, SIGLECL1, HGSNAT, ROBO2, KLRC3, PPP1R3C, NXF1, RP2, TAF9, SNX19, SEC23B, SOX6, ODAPH, ELF1, CAPN7, KRR1, FLVCR1, WDR37, SPECC1, RNF14, EDNRB, PCDHB16, ELOVL4,
DRAM2, TASOR, ERBIN, LSM5, BCL2, LINC02901, CD44, SELENOP, BOD1

Gene set: hsa-miR-548n
microRNA 548n. microRNAs (miRNAs) are short (20-24 nt) non-coding RNAs that are involved in post-transcriptional regulation of gene expression in multicellular organisms by affecting both the stability and translation of mRNAs. miRNAs are transcribed by RNA polymerase II as part of capped and polyadenylated primary transcripts (pri-miRNAs) that can be either protein-coding or non-coding. The primary transcript is cleaved by the Drosha ribonuclease III enzyme to produce an approximately 70-nt stem-loop precursor miRNA (pre-miRNA), which is further cleaved by the cytoplasmic Dicer ribonuclease to generate the mature miRNA and antisense miRNA star (miRNA*) products. The mature miRNA is incorporated into a RNA-induced silencing complex (RISC), which recognizes target mRNAs through imperfect base pairing with the miRNA and most commonly results in translational inhibition or destabilization of the target mRNA. The RefSeq represents the predicted microRNA stem-loop. [provided by RefSeq, Sep 2009] (NCBI Entrez Gene Database, 100302152)
Link: http://www.targetscan.org/cgi-bin/targetscan/vert_70/targetscan.cgi?mirg=hsa-miR-548n
